GO term: pyrimidine-nucleoside phosphorylase activity
Species: Gallus gallus
Database: Gene Ontology annotations
Description: Catalysis of the reaction: pyrimidine nucleoside + phosphate = pyrimidine + alpha-D-ribose 1-phosphate.
Identifier: GO:0016154
Parent terms: is a pentosyltransferase activity
Child terms with annotated genes: uridine phosphorylase activity (2); thymidine phosphorylase activity (3); deoxyuridine phosphorylase activity (2)
Aspect: molecular function
Evidence codes: IEA electronic annotation

Genes annotated directly (1):
- UPP2 (uridine phosphorylase 2): enables, IEA

Further genes annotated to more specific terms (2):
- LOC121109235 (thymidine phosphorylase)
- UPP1 (uridine phosphorylase 1)
